GO term: ribosylnicotinamide kinase activity
Species: Candida tropicalis MYA-3404
Database: Gene Ontology annotations
Description: Catalysis of the reaction: beta-nicotinamide D-riboside + ATP = beta-nicotinamide D-ribonucleotide + ADP + H+.
Identifier: GO:0050262
Synonyms: nicotinamide riboside kinase activity
Parent terms: is a kinase activity; is a phosphotransferase activity, alcohol group as acceptor
Aspect: molecular function
Evidence codes: IEA electronic annotation

Genes annotated directly (1):
- CTRG_00387 (ribosylnicotinamide kinase): enables, IEA
